Organism: Homo sapiens
Source: MSigDB 2026.2.Hs, GO molecular function

Members (334):
ASIC1, ATP5F1B, SCN8A, KCNB1, KCNC1, KCNN2, SCN4A, KCNMB3, ATP6V0C, P2RX2, P2RX3, ITPR1, GRIN2D, STING1, GRIK5, CHRNB2, ATP5MF, KCNMB1, SLC7A11, TRPM4, CHRNB1, SCN11A, TRPC4, TRPM2, CNGA2,
CNGA4, KCNQ4, SHROOM2, KCNH5, LRRC38, SCN2A, KCNJ11, SCN3B, CACNB3, LRRC52, ATP5F1EP2, KCNK1, KCNS3, SCN2B, TMEM63A, ORAI3, RYR2, TMEM63C, TRPV4, SCNN1B, KCNK17, PKD2L1, LRRC26, CUL5, CACNA1S,
ATP5F1D, CACNA2D1, GRIN2C, PKD2, CACNA1A, MCOLN2, CACNG7, CALHM4, KCNG2, CHRNE, CALHM2, ATP5PO, PIEZO2, TRPV2, ZACN, CHRNA4, KCNK10, KCNK18, TRPM5, NALCN, KCNQ5, KCNK6, ATP5F1E, MCU, MT-ATP8,
GHITM, KCNA4, TMC2, PANX1, TRPV3, SCN9A, KCNA5, ATP5MC1, KCNA1, CACNA2D2, TRPA1, CALHM3, KCNE4, KCNE1, KCNA7, TRPC3, TRPM6, CACNA1D, KCNJ1, TMBIM4, CHRNA10, KCNQ2, KCNIP2, CALHM6, TMEM109,
KCNT2, TRPC5, KCNS1, SLC24A5, TRPM3, TRPC6, KCNC3, KCNK13, HTR3E, KCNJ16, CHRNA9, KCNJ8, GRIN3B, HTR3C, ASIC2, KCNH8, CACNA1G, SCN4B, CACNA1B, SCN10A, ATP5PF, PKD2L2, CACNG1, KCNE2, HCN2,
CATSPER3, KCNB2, ANO6, SLC24A2, P2RX6, KCNJ5, PANX3, SCNN1G, P2RX5, KCNT1, BNIP1, KCNH6, ASIC5, GRIN2B, KCNG3, CHRNA7, ANO10, ANO1, STIM2, KCNJ3, TMEM38B, PKD1L3, CACNB2, PIEZO1, ASIC3,
KCNK12, GRIN3A, HTR3D, ABCC9, CNGA3, KCNK2, UNC80, KCNMB2, CACHD1, PSEN1, CALHM5, KCNN3, GRIA1, ORAI1, TMEM150C, CACNA1I, SCNN1D, MCOLN1, CHRNA5, KCNF1, HCN4, CACNG5, KCNAB3, CNGA1, KCNA6,
HCN3, TRPM8, KCNK4, CATSPER1, GRIK4, KCNK7, KCNE3, KCNK3, HCN1, CHRNA1, SCNN1A, CACNA1F, KCNH3, CCT8L2, KCNS2, SNAP25, SCN7A, KCNJ6, MCOLN3, KCNA10, KCND2, P2RX1, CHRNB3, KCNG4, KCNA2,
HTR3B, GRIK3, GRM7, RYR3, TRPC4AP, GRIK2, MT-ATP6, SLC24A4, KCNAB2, CNGB1, PKD1, LRRC55, CACNA2D3, RYR1, SLC24A3, TMBIM6, KCNA3, ABCC8, KCNH2, TMEM38A, KCNU1, KCNN4, OTOP1, CHRNA3, TRPV6,
ANO9, CACNA1E, SLC24A1, KCNK15, ATP5PD, KCNJ13, ITPR2, KCNV2, HTR3A, CACNG8, GRINA, PKD1L1, TSPOAP1, KCNJ14, SCN5A, KCNC4, CHRNA6, KCNMB4, KCNJ15, P2RX4, KCNJ12, CHRNG, ORAI2, KCNJ10, CACNA2D4,
ATP5ME, GPM6A, KCNG1, SLC6A4, KCNC2, ATP5PB, GRIN1, TMBIM1, TMEM43, CACNG6, KCND3, KCNJ2, OTOP3, KCNQ1, NCS1, SCN1A, TRPM7, CCDC51, ATP5MG, KCNJ9, KCNK9, P2RX7, SLC4A11, KCNH1, GRIA3,
NOX5, OPRM1, TRPV1, KCNJ18, HVCN1, PKDREJ, ATP5MGL, CHRNB4, BEST2, CACNB4, FAIM2, CNGB3, KCNMA1, TRPC7, KCNN1, KCNK5, TPCN1, GRIA2, TMEM63B, ATP5F1C, CACNG3, TMC1, CHRND, KCNH7, GRIK1,
KCNV1, SEC61A1, TMEM37, CACNG2, KCND1, OTOP2, KCNE5, TRPC1, CACNA1H, TPCN2, CHRFAM7A, TRPM1, KCNH4, CATSPER4, ASIC4, CACNA1C, KCNJ4, PKD1L2, SCN3A, TMCO1, CALHM1, CACNB1, CACNG4, KCNAB1, KCNK16,
KCNQ3, ATP5F1A, ITPR3, CATSPER2, TMEM175, GRIN2A, AQP1, TRPV5, CHRNA2

Set: GOMF_MONOATOMIC_CATION_CHANNEL_ACTIVITY
monoatomic cation channel activity
Exact source: GO:0005261
